Organism: Homo sapiens
Source: Enrichr library Rummagene transcription factors
Set type: gene sets mined from supplementary tables of open-access papers
Resource: https://rummagene.com/

Genes (20):
CCR4 CCR7 CD27 CD40LG CXCR5 ETS1 GPR183 HLA-DQA1 HLA-DQA2 HLA-DRB1 HLA-DRB3 HLA-DRB4 HLA-DRB5 ICOS IL24 IL7R MS4A2 SUSD2 TNFRSF25 VPREB3

Set: PMC10264401-41467 2023 Article 38238.pdf-50-TCF7 TCF7
Study: PMC10264401
